# normal cell population growth during iron starvation

Organism: Schizosaccharomyces pombe
Source: PomBase single-locus phenotype annotations

A cell growth phenotype in which cell population growth is normal (i.e. indistinguishable from wild type) under iron starvation conditions.

Genes whose perturbation gives this phenotype (4):
- fep1 (Fe-sensing transcription factor Fep1): fep1delta (deletion, cell growth assay) PMID:25806539
- php4 (CCAAT-binding factor complex repressor Php4): php4+ (wild_type, Overexpression, cell growth assay) PMID:38272226
- sib1 (ferrichrome synthetase Sib1): sib1delta (deletion, cell growth assay) PMID:16502473
- SPOM_SPAC12B10.01C (ubiquitin-protein ligase E3): hul6-1 (amino_acid_mutation, Not assayed or wild type, cell growth assay) PMID:38272226; hul6delta (deletion, cell growth assay) PMID:38272226

Identifier: FYPO:0001814
Synonyms: normal cell population growth during iron depletion; normal cell population growth during iron deprivation
Parent terms: is a normal cell population growth
